GO term: establishment of body hair planar orientation
Species: Rattus norvegicus
Database: Gene Ontology annotations
Description: Orientation of body hairs, projections from the surface of an organism, such that the hairs all point in a uniform direction along the surface.
Identifier: GO:0048105
Parent terms: is a establishment of body hair or bristle planar orientation
Aspect: biological process
Evidence codes: ISO sequence orthology

Genes annotated directly: acts upstream of or within, ISO (4):
Astn2, Celsr1, Fzd6, Vangl2
